3-demethylubiquinol-10 3-O-methyltransferase activity (GO:0044596)
Homo sapiens, miEAA, GO Annotations indirect mature

microRNAs (3):
hsa-miR-16-5p, hsa-miR-192-5p, hsa-miR-215-5p
